Relations of Homo sapiens MTMR9 in curated interaction databases, through Pathway Commons

MTMR9 interacts with AATK (IntAct/BioGRID) [PMID 28065597]; ACTN3 (BioGRID) [PMID 33961781]; APOD (IntAct/BioGRID) [PMID 28514442]; ATG9A (BioGRID) [PMID 34369648]; ATP5IF1 (IntAct/BioGRID) [PMID 25659891, 27432908, 27880917, 33961781]; BICD2 (BioGRID) [PMID 28718761]; CDA (IntAct/BioGRID) [PMID 28514442, 33961781]; CENPF (BioGRID) [PMID 33961781]; CLU (IntAct/BioGRID) [PMID 28514442]; CTSE (IntAct/BioGRID) [PMID 28514442]; CUL3 (IntAct/BioGRID) [PMID 21145461]; DDX55 (BioGRID) [PMID 33961781]; DEPDC5 (IntAct/BioGRID) [PMID 32296183]; DSP (IntAct/BioGRID) [PMID 25659891, 27880917]; DYNC1LI1 (BioGRID) [PMID 28718761]; EBAG9 (BioGRID) [PMID 34079125]; EGFR (IntAct/BioGRID) [PMID 35384245]; ELAVL1 (BioGRID) [PMID 19322201]; EMILIN1 (IntAct/BioGRID/HPRD) [PMID 10688190, 16189514, 19447967, 21516116, 25416956, 29892012 and 2 more]; EMP3 (BioGRID) [PMID 33961781]; ERBB3 (IntAct/BioGRID) [PMID 28065597]; ERBB4 (IntAct/BioGRID) [PMID 28065597]; EWSR1 (IntAct/BioGRID/HPRD) [PMID 16189514]; FAM169A (IntAct/BioGRID) [PMID 32296183]; FAM218A (BioGRID) [PMID 33961781].
MTMR9 interacts with FGFR2 (IntAct/BioGRID) [PMID 35384245]; FGFR4 (IntAct/BioGRID) [PMID 35384245]; GRAMD4 (IntAct/BioGRID) [PMID 32296183]; HTRA2 (IntAct/BioGRID) [PMID 31617661]; IFITM1 (BioGRID) [PMID 34709727]; IFITM3 (BioGRID) [PMID 34709727]; IMMP1L (IntAct/BioGRID) [PMID 31617661]; IMMP2L (IntAct/BioGRID) [PMID 31617661]; INCA1 (IntAct/BioGRID) [PMID 32296183]; KCTD17 (IntAct/BioGRID) [PMID 26186194, 28514442, 33961781]; KDM1A (IntAct/BioGRID) [PMID 23455924]; KIAA1328 (IntAct/BioGRID) [PMID 32296183]; KRT27 (IntAct/BioGRID) [PMID 32296183]; LDAF1 (BioGRID) [PMID 33961781]; LNX1 (IntAct/BioGRID) [PMID 25416956, 29892012, 31515488]; MADD (BioGRID) [PMID 33961781]; MEI4 (IntAct/BioGRID) [PMID 32296183]; MID1IP1 (BioGRID) [PMID 33961781]; MOS (IntAct/BioGRID) [PMID 25416956, 29892012, 31515488]; MTMR1 (BioGRID) [PMID 33961781]; MTMR2 (IntAct/BioGRID) [PMID 25659891, 27880917, 33961781]; MTMR6 (IntAct/BioGRID/HPRD) [PMID 12890864, 21516116, 25416956, 25659891, 26344197, 27880917 and 3 more]; MTMR7 (IntAct/BioGRID/HPRD) [PMID 12890864, 25416956, 25659891, 27880917, 28514442, 29892012 and 3 more]; MTMR8 (IntAct/DIP/BioGRID/HPRD) [PMID 16189514, 22647598, 25659891, 27432908, 27880917, 28514442 and 3 more]; NECAB2 (IntAct/BioGRID) [PMID 32296183].
MTMR9 interacts with NMI (IntAct/BioGRID) [PMID 25416956, 32296183]; PRKN (BioGRID) [PMID 35256949, 35509820]; PTK7 (IntAct/BioGRID) [PMID 28065597]; PTPN3 (IntAct/BioGRID) [PMID 32296183]; RNF123 (BioGRID) [PMID 29676528]; ROR2 (IntAct/BioGRID) [PMID 28065597]; SPG21 (IntAct/BioGRID) [PMID 16189514]; SYNCRIP (HPRD) [PMID 16189514]; TFRC (BioGRID) [PMID 34709727]; TRIM67 (BioGRID) [PMID 36215168]; TTR (BioGRID) [PMID 33961781]; VAC14 (IntAct/BioGRID) [PMID 25416956]; WDR45B (BioGRID) [PMID 27432908]; XPO1 (BioGRID) [PMID 26673895]; ZC3H3 (BioGRID) [PMID 33961781]; ZNF655 (IntAct/BioGRID) [PMID 32296183].